# PD227155

Organism: Homo sapiens
Source: Probes & Drugs

Targets (8):
- RAB9A (RAB9A, member RAS oncogene family): biochemical pActivity 5.5
- NPC1 (NPC intracellular cholesterol transporter 1): biochemical pActivity 5.45
- MAPT (microtubule associated protein tau): biochemical pActivity 4.9
- GAA (alpha glucosidase): biochemical pActivity 4.75
- FBXO3 (F-box protein 3): biochemical pActivity 4.75
- PHKA2 (phosphorylase kinase regulatory subunit alpha 2): biochemical pActivity 4.85
- ALDH1A1 (aldehyde dehydrogenase 1 family member A1): biochemical pActivity 4.6
- RORC (RAR related orphan receptor C): biochemical pActivity 4.65
